Borreliella burgdorferi ZS7: curated Gene Ontology annotations
Source: UniProt-GOA
Evidence codes: EXP inferred from experiment; ISS sequence or structural similarity

cell surface (cellular component, GO:0009986)
- ospA (Outer surface protein A): located in, EXP PMID:1829104

glycerol kinase activity (molecular function, GO:0004370)
- glpK (Glycerol kinase): enables, ISS

glycine-tRNA ligase activity (molecular function, GO:0004820)
- glyQS (Glycine--tRNA ligase): enables, ISS

protein dimerization activity (molecular function, GO:0046983)
- glyQS: enables, ISS

glycerol metabolic process (biological process, GO:0006071)
- glpK: involved in, ISS
